Compounds and their targets, DrugCentral
Organism: Human SARS coronavirus

alexidine: Replicase polyprotein 1ab (rep; pIC50 4.75; enzyme)
hesperetin: Replicase polyprotein 1ab (rep; pIC50 5.08; enzyme)
niclosamide: Replicase polyprotein 1ab (rep; pIC50 4.4; enzyme)
quercetin: Replicase polyprotein 1ab (rep; pIC50 5.09; enzyme)
